Organism: Homo sapiens
Source: Alliance of Genome Resources disease annotations
Evidence codes: IAGP association of genotype and phenotype; IEA electronic annotation

Associated genes (7):
- GBA1 (glucosylceramidase beta 1): implicated, IAGP | implicated via orthology, IEA based on Gba1b (Dme)
- GSTP1 (glutathione S-transferase pi 1): implicated, IAGP PMID:17250723
- HLA-DRA (major histocompatibility complex, class II, DR alpha): implicated, IAGP PMID:21791235
- LRRK1 (leucine rich repeat kinase 1): implicated via orthology, IEA based on Lrrk (Dme)
- PMPCB (peptidase, mitochondrial processing subunit beta): implicated via orthology, IEA based on UQCR-C1 (Dme)
- UCHL1 (ubiquitin C-terminal hydrolase L1): implicated via orthology, IEA based on Uch (Dme)
- UCHL3 (ubiquitin C-terminal hydrolase L3): implicated via orthology, IEA based on Uch (Dme)

Associated genes: implicated, IAGP (8):
ADH1C, ATXN2, ATXN3, ATXN8OS, EIF4G1, MAPT, PSAP, TBP

Further genes annotated to more specific terms (8):
- CHCHD2 (coiled-coil-helix-coiled-coil-helix domain containing 2)
- SNCA (synuclein alpha)
- FAAH (fatty acid amide hydrolase)
- PLA2G6 (phospholipase A2 group VI)
- LRRK2 (leucine rich repeat kinase 2)
- CHCHD2P9 (coiled-coil-helix-coiled-coil-helix domain containing 2 pseudogene 9)
- CHCHD10 (coiled-coil-helix-coiled-coil-helix domain containing 10)
- VPS35 (VPS35 retromer complex component)

Disease: late onset Parkinson's disease
A Parkinson's disease characterized by onset of motor symptoms typically after 60 years of age.
Identifier: DOID:0060892
Synonyms: late onset Parkinson disease; late onset Parkinson disease, hereditary; PD
Parent terms: is a Parkinson's disease
Child terms with annotated genes: Parkinson's disease 1 (2); Parkinson's disease 8 (2); Parkinson's disease 4 (1); Parkinson's disease 17 (1); Parkinson's disease 14 (1); Parkinson's disease 22 (3)
